Cell type: Foregut cell, Endoderm
Species: Homo sapiens
Database: CellMarker 2.0
Papers: Single-cell patterning and axis characterization in the murine and human definitive endoderm. Cell research 2020 (PMID 33106598)
Tissue: Endoderm
Condition: normal

Marker genes (1):
- PAX9 (paired box 9): experiment (PMID 33106598)
